Organism: Nakaseomyces glabratus CBS 138
Source: Candida Genome Database phenotype annotations

Genes whose perturbation gives this phenotype (1):
- ADA2 (chromatin-binding transcription regulator ADA2): null, haploid, classical genetics PMID:29535147

Phenotype: resistance to chemicals: decreased (EDTA trisodium salt)
Parent terms: is a resistance to chemicals: decreased
